Organism: Escherichia coli K-12
Source: Gene Ontology annotations
Aspect: molecular function
Evidence codes: EXP inferred from experiment; IBA biological aspect of ancestor; IDA direct assay; IEA electronic annotation; IMP mutant phenotype

Genes annotated directly (3):
- fbaA: enables, EXP PMID:10712619; IMP PMID:16562136; IDA PMID:6996735; IDA PMID:8436219; 2 more
- fbaB: enables, IDA PMID:9531482; IEA; IBA
- lsrF (3-hydroxy-2,4-pentadione 5-phosphate thiolase): enables, IEA

GO term: fructose-bisphosphate aldolase activity
Catalysis of the reaction: beta-D-fructose 1,6-bisphosphate = D-glyceraldehyde 3-phosphate + dihydroxyacetone phosphate.
Identifier: GO:0004332
Parent terms: is a aldehyde-lyase activity
